# CAL-120

Organism: Homo sapiens
Source: Harmonizome dataset Sanger Dependency Map Cancer Cell Line Proteomics
Set type: cell line
Association: gene-cell line associations by differential expression of genes across cell lines
Measurement: protein expression by mass spectrometry

cell line derived from Breast Carcinoma Metastasis (Cell Model Passports, SIDM00940)

Higher abundance (99):
ABHD16A, ADK, ALDH16A1, ALPG, ARL2, ASH2L, BCL2L12, BEND2, C11orf68, CCT2, CD2BP2, CDCA3, CDK4, CHMP2A, CHPT1, CNOT2, COA4, CSE1L, CUL4B, DCTN2, DST, EHD1, EHD2, EIF2A, EIF4EBP1,
EIF6, ERLIN2, FASN, GINS4, GMPPB, GPX1, GSTA3, HAS1, HK2, HSPBP1, IKBKB, IL18, IRF3, LOC100129924, LOC100507393, LOC105375484, MACF1, MAP4, MLKL, MYPN, NEK7, NOSIP, NPLOC4, NSUN2, ORC6,
PIP4K2C, PLIN3, PODXL, POLB, POLR1G, POLR2E, PPIF, PPM1D, PPME1, PPP4R1, PRMT1, PSG9, PSMD2, PTPN23, RAB3IP, RAC1, RECQL, REXO2, RHOA, RIC8A, RRAS, SAR1A, SERPINB2, SFRP1, SLC25A10,
SLC39A6, SMS, SRP68, TBC1D10B, TBCD, TCEAL3, TFPI, TK1, TRIO, TRIP13, TRMT1L, TSFM, TUBB6, UAP1, UBE2M, UBE2S, USP14, USP15, UTP20, VDAC3, WBP2, YEATS4, YIPF5, ZNF185

Lower abundance (97):
- ADAM17 (ADAM metallopeptidase domain 17)
- ADGB (androglobin)
- AK9 (adenylate kinase 9)
- ANAPC10 (anaphase promoting complex subunit 10)
- AP4S1 (adaptor related protein complex 4 subunit sigma 1)
- ARNT (aryl hydrocarbon receptor nuclear translocator)
- B4GALT7 (beta-1,4-galactosyltransferase 7)
- BLOC1S2 (biogenesis of lysosomal organelles complex 1 subunit 2)
- BLOC1S6 (biogenesis of lysosomal organelles complex 1 subunit 6)
- BRCC3 (BRCA1/BRCA2-containing complex subunit 3)
- BRD9 (bromodomain containing 9)
- CASP8AP2 (caspase 8 associated protein 2)
- CELSR1 (cadherin EGF LAG seven-pass G-type receptor 1)
- CLU (clusterin)
- COG1 (component of oligomeric golgi complex 1)
- COG3 (component of oligomeric golgi complex 3)
- COMMD5 (COMM domain containing 5)
- CPSF2 (cleavage and polyadenylation specific factor 2)
- CRTC1 (CREB regulated transcription coactivator 1)
- DDA1 (DET1 and DDB1 associated 1)
- DDX59 (DEAD-box helicase 59)
- EDIL3 (EGF like and discoidin domains 3)
- ENPP4 (ectonucleotide pyrophosphatase/phosphodiesterase 4)
- FADS1 (fatty acid desaturase 1)
- FCHSD1 (FCH and double SH3 domains 1)
- FECH (ferrochelatase)
- FNIP2 (folliculin interacting protein 2)
- FOXP1 (forkhead box P1)
- FPGS (folylpolyglutamate synthase)
- GALNT7 (polypeptide N-acetylgalactosaminyltransferase 7)
- GIT2 (GIT ArfGAP 2)
- GNAI1 (G protein subunit alpha i1)
- GNPAT (glyceronephosphate O-acyltransferase)
- GSTZ1 (glutathione S-transferase zeta 1)
- HNRNPA2B1 (heterogeneous nuclear ribonucleoprotein A2/B1)
- HNRNPA3 (heterogeneous nuclear ribonucleoprotein A3)
- HS1BP3 (HCLS1 binding protein 3)
- HSD17B11 (hydroxysteroid 17-beta dehydrogenase 11)
- INTS9 (integrator complex subunit 9)
- KIR2DS3 (killer cell immunoglobulin like receptor, two Ig domains and short cytoplasmic tail 3)
- KRT2 (keratin 2)
- L3HYPDH (trans-L-3-hydroxyproline dehydratase)
- LARS2 (leucyl-tRNA synthetase 2, mitochondrial)
- LOC105375357
- LOC105378547
- MAD2L2 (mitotic arrest deficient 2 like 2)
- MAGEA4 (MAGE family member A4)
- MAN2B2 (mannosidase alpha class 2B member 2)
- MCM3AP (minichromosome maintenance complex component 3 associated protein)
- MED28 (mediator complex subunit 28)
- MPHOSPH8 (M-phase phosphoprotein 8)
- MT1F (metallothionein 1F)
- MTIF3 (mitochondrial translational initiation factor 3)
- NADSYN1 (NAD synthetase 1)
- NINJ2 (ninjurin 2)
- NPTN (neuroplastin)
- NSMCE1 (NSE1 component of SMC5/6 complex)
- OAS3 (2'-5'-oligoadenylate synthetase 3)
- PBRM1 (polybromo 1)
- PDF (peptide deformylase, mitochondrial)
- PECR (peroxisomal trans-2-enoyl-CoA reductase)
- PEG10 (paternally expressed 10)
- PI4K2B (phosphatidylinositol 4-kinase type 2 beta)
- PREX1 (phosphatidylinositol-3,4,5-trisphosphate dependent Rac exchange factor 1)
- PTER (phosphotriesterase related)
- RAB7B (RAB7B, member RAS oncogene family)
- RFXAP (regulatory factor X associated protein)
- RHOT1 (ras homolog family member T1)
- ROBO1 (roundabout guidance receptor 1)
- RSPRY1 (ring finger and SPRY domain containing 1)
- SCLY (selenocysteine lyase)
- SLTM (SAFB like transcription modulator)
- SMC1B (structural maintenance of chromosomes 1B)
- SMG8 (SMG8 nonsense mediated mRNA decay factor)
- SNX8 (sorting nexin 8)
- SPATS2 (spermatogenesis associated serine rich 2)
- STARD10 (StAR related lipid transfer domain containing 10)
- STAT5B (signal transducer and activator of transcription 5B)
- STRBP (spermatid perinuclear RNA binding protein)
- STRN (striatin)
- TACC2 (transforming acidic coiled-coil containing protein 2)
- TAF13 (TATA-box binding protein associated factor 13)
- TARS2 (threonyl-tRNA synthetase 2, mitochondrial)
- TCAF1 (TRPM8 channel associated factor 1)
- TCF12 (transcription factor 12)
- TMEM167A (transmembrane protein 167A)
- TMEM209 (transmembrane protein 209)
- TOP2B (DNA topoisomerase II beta)
- TOX4 (TOX high mobility group box family member 4)
- TPR (translocated promoter region, nuclear basket protein)
- TUBGCP3 (tubulin gamma complex component 3)
- USF1 (upstream transcription factor 1)
- VWA8 (von Willebrand factor A domain containing 8)
- WASH6P (WASP family homolog 6, pseudogene)
- WDR48 (WD repeat domain 48)
- ZFAND1 (zinc finger AN1-type containing 1)
- ZMYND11 (zinc finger MYND-type containing 11)

Link: https://cellmodelpassports.sanger.ac.uk/passports/SIDM00940
